Organism: Sus scrofa
Source: Gene Ontology annotations
Aspect: molecular function
Evidence codes: IEA electronic annotation

Genes annotated directly (1):
- EHMT2: enables, IEA

GO term: histone H3K56 methyltransferase activity
Catalysis of the reaction: S-adenosyl-L-methionine + histone H3 L-lysine (position 56) = S-adenosyl-L-homocysteine + histone H3 N6-methyl-L-lysine (position 56). This reaction is the addition of a methyl group to the lysine residue at position 56 of the histone H3 protein.
Identifier: GO:0140759
Synonyms: histone H3K56 methylase activity; histone lysine N-methyltransferase activity (H3-K56 specific); histone methyltransferase activity (H3-K56 specific); histone-H3K56 methyltransferase activity
Parent terms: is a protein-lysine N-methyltransferase activity; is a histone H3 methyltransferase activity
